Set: DDR1 human kinase ARCHS4 coexpression
Species: Homo sapiens
Database: Enrichr library ARCHS4 Kinases Coexp
Set type: genes whose expression correlates most with the named gene across public RNA-seq samples
Resource: http://amp.pharm.mssm.edu/archs4

Genes (299):
ABAT, ABCA2, ABCA3, ACAP3, ADAM15, ADCYAP1R1, ADGRB1, ADGRB2, ADGRG1, ADGRL1, AFDN, AGAP1, AGRN, AIF1L, AKT1, AP2B1, APC2, APP, ARHGAP35, ARHGAP39, ARHGEF17, ARHGEF4, ARVCF, ATN1, ATP1B2,
ATP2C2, ATP9A, B4GALNT4, BAIAP2, BAIAP3, BCAM, BCAN, BCAR1, BCL9L, C14orf132, C1QL1, CACNA1H, CACNG4, CACNG7, CADM4, CAMSAP3, CAPN1, CASKIN2, CCDC78, CDC42BPB, CDC42BPG, CDC42EP4, CDH1, CDS1, CELSR1,
CELSR2, CELSR3, CENPB, CEP170B, CERS1, CHPF, CHST3, CIRBP, CLDN3, CLDN4, CLIP2, CLSTN1, CMTM4, CNOT12, CNTFR, CSNK1E, CSPG5, CTNNA1, CTNND1, CTNND2, CTXN1, CUEDC1, CYB561, DAAM2, DAB2IP,
DAG1, DBN1, DCLK2, DGCR2, DLG5, DNAJB2, DPYSL3, DVL3, DYNLL2, EBF4, EFHD1, EFNB1, EFS, ELF3, ELFN2, ELMO3, EPHB3, EPHB4, EPN2, EPN3, EPS8L2, ESRP2, FAM168A, FAM168B, FAM181B,
FAM219A, FBXL19, FJX1, FOXJ1, GDF1, GDI1, GFAP, GIPC1, GNAS, GNB1, GNB2, GOLGA2P7, GOLM1, GPC1, GPRC5B, GREB1, GRHL2, GTF2I, GTF2IP4, GTF3C1, HID1, HIP1R, HR, HS6ST1, HSPB1,
IFT140, IGFBP2, IGSF3, INTS1, IQCE, IRF6, ITGB4, JUP, KCNJ10, KIF1A, KIFC2, KLHL25, KRT19, LAMA5, LLGL1, LLGL2, LMTK3, LRP4, LRP5, LRRC4B, LSR, LTBP3, LZTS2, MAPK15, MAPK8IP1,
MARCKSL1, MDFI, MEGF8, METRN, MINK1, MLPH, MMD2, MMP15, MTA1, MTCL2, MTSS2, MUC1, MYH14, NACC2, NCAN, NCOR2, NDFIP1, NDRG2, NDST1, NECTIN1, NEO1, NES, NFE2L1, NHSL3, NLGN2,
NOTCH3, NPDC1, NRXN2, NTRK2, NUMA1, OBSL1, OLFM2, OLIG1, OLIG2, PACS2, PCDH1, PCDHGC3, PDZD4, PIK3R2, PIP4K2B, PKP3, PLEKHA6, PLEKHB1, PLXNA1, PLXNB1, PLXNB2, PLXNB3, PMP2, PODXL2, PPP1R16A,
PPP1R26, PROM2, PRR36, PRRC2A, PRRC2B, PRSS22, PTMS, PTOV1, PTPA, PTPRA, PTPRF, PTPRS, PTPRU, RAB11FIP3, RAB5B, RAC1, RAI1, RALGDS, RAPGEFL1, RCOR2, RGMA, RHBDL3, RHPN1, RTKN, SACK1H,
SCAF1, SCARA3, SCARB2, SCD5, SCNN1A, SCRIB, SCRN1, SDC3, SDK1, SELENON, SEMA3C, SEMA3F, SEPTIN3, SEPTIN8, SERINC2, SEZ6L2, SGSM2, SH3GLB2, SHC2, SHROOM3, SLC22A17, SLC22A23, SLC25A29, SMOC1, SORT1,
SOX2, SOX8, SPDEF, SPINT1, SPTAN1, SPTBN2, SREBF1, SREBF2, SSH3, ST14, SULF2, SUN1, SYNGAP1, TACSTD2, TAOK2, TBC1D16, TBC1D9B, THRA, TJP3, TMC4, TMEM132A, TMEM184B, TMEM63B, TMEM94, TNFRSF21,
TNK2, TNPO2, TNR, TNRC18, TOM1L2, TPPP3, TRAF7, TRIM29, TSPAN1, TSPAN11, TSPAN3, TTYH1, TTYH3, UBA1, VANGL2, VSTM2L, VWA1, WDR6, WSCD1, WWC1, ZBTB12, ZC3H7B, ZNF219, ZNF664
